# ZNF671 (zinc finger protein 671)

Organism: Homo sapiens
Source: ChEA3 tissue library, lymphatic
Content: genes co-expressed with the factor in samples of this tissue

Co-expressed genes (300):
ZNF211, ARHGAP30, IL16, IL27RA, USP4, NLRC3, TRAF3IP3, PSD4, CCDC97, RABL2A, GIT2, RASSF5, TRAF5, TRANK1, FANCF, METTL3, TNFAIP8, DOCK2, POLR2J4, ZNF317, ZNF836, SNX20, TSSK4, MTMR8, ZNF224,
CCR6, GVINP1, SEPTIN6, AP1G2, ZNF691, DAXX, HCLS1, SP110, TRIM34, HIF1AN, EMB, SNAI3, ZSCAN25, TESPA1, SETD4, LDAH, IST1, SEPTIN1, RETREG3, M6PR, AC013264.1, KDM4C, ZNF573, TRIM22, ITFG2,
ZFP3, INTS6L, DGKA, INPP5D, RCSD1, BTN3A2, PAN3, PPIL2, CNPY3, RPL7P51, ADCY7, CYBC1, ZKSCAN4, DEF6, IDNK, CARD11, SAXO6, METTL14, CNOT8, KCTD13, SMARCAL1, TCHP, PIK3CD, SLC37A1, SS18,
HDHD2, LAX1, STK26, HACD4, APOBEC3C, STK10, PTPRCAP, STAP1, LPAR5, TINF2, RBL2, MITD1, USP21, DCAF5, SMPD2, ZNF600, ZNF646, SP140L, TDP1, PRR3, B3GALT4, FDXACB1, FGD3, PMS2P9, MTMR4,
ZSCAN9, SAMD9, CCDC88C, ARL14EP, DOCK10, GPATCH3, VPS33B, IRF9, NPIPB9, OSBPL7, ZNF33A, PRPF38B, AMPD3, LSP1, SP4, DOCK8, DTX2, COL9A2, PGBD2, DENND1C, LRRC37A2, GPR174, CIAO1, UBIAD1, ARHGAP25,
PARVG, DCDC2B, BIN2, NCKAP1L, CXCR5, SP140, POC5, CTD-2561J22.2, NPIPB5, APOBEC3G, TEC, JAK3, ZNF764, KASH5, ERMN, AC141586.5, MIS12, OSBPL3, MADD, MRFAP1L1, ZNF304, LDHAL6CP, WDR33, NUP210, MICAL1,
ZNF548, TCEANC2, TTC31, MAPRE2, CYTH1, CTRL, SCYL3, ARHGEF6, CCDC91, APOBEC3D, TAF7, ZNF655, AFF3, PTPN22, AGAP2, NDUFAF7, ATF7IP2, UPRT, MTERF4, RP11-266L9.4, WDR73, PLCXD2, PTPN7, RFX5, HNRNPA1L2,
TMOD4, CHMP7, CD53, C11orf65, ARHGAP15, KCTD7, R3HCC1L, UCP3, ZNF700, ZNF354A, TADA1, CTD-2192J16.20, ABHD18, CRLF3, MRTFA, AL513412.1, CEP43, ABHD15, TMEM229B, ATF7IP, TMC6, ALKBH1, ST3GAL5, P2RY8, SLTM,
MED28, ZCCHC8, SPN, VRK3, TAPBP, TTF1, CTD-2583A14.9, KDM2A, IL18BP, AC006978.6, NUP50, RP11-278C7.1, GGNBP2, ERCC3, ICAM3, EXOC8, SENP7, SAMD9L, HARS2, ZNF443, CNTRL, DCLRE1C, GPR132, TNFSF11, DDX5,
INTS4, SEPSECS, ZNF776, PLCB2, UNC13D, SYNRG, ZFP62, GOLGA8B, PTK2B, TSSK6, ANKRD12, CCDC12, LEKR1, ZNF227, RGL4, MYD88, ARHGAP9, TASL, CELF2, KRT8P12, IP6K2, TMEM218, SLC7A6, ZBTB9, MYO1G,
CEP250, WIPF1, ZKSCAN8, PTPN6, ZBED5, TRIM52, CTD-3138B18.4, RHOXF2B, CENPC, C5orf63, RAPGEF6, PIM2, RABGAP1L, KLHL28, MOB3A, CD52, MTHFSD, STXBP2, NTNG1, PNRC2, ZSCAN26, TRMT13, C1GALT1, TYK2, LCK,
PPHLN1, CNPPD1, RP11-2C24.9, RBL1, ZSCAN21, ANXA6, RAC2, TIPE2, KDM2B, DRC5, ZBTB1, STK17B, SHLD1, KICS2, TTC7A, UBA7, GPSM3, SH3GL1P1, WDR48, PARP11, HLA-A, RINL, DNAJC16, ZNF592, CD47
